GO0008286 insulin receptor signaling pathway
Homo sapiens, miEAA, miRWalk GO mature

microRNAs (182):
hsa-let-7a-5p, hsa-let-7b-5p, hsa-let-7c-3p, hsa-let-7c-5p, hsa-let-7d-5p, hsa-let-7e-5p, hsa-let-7f-5p, hsa-let-7g-5p, hsa-let-7i-5p, hsa-miR-1-3p, hsa-miR-100-5p, hsa-miR-101-3p, hsa-miR-103a-3p, hsa-miR-106b-3p, hsa-miR-106b-5p, hsa-miR-10a-5p, hsa-miR-122-5p, hsa-miR-1226-3p, hsa-miR-1229-3p, hsa-miR-1237-3p, hsa-miR-124-3p, hsa-miR-125a-3p, hsa-miR-125a-5p, hsa-miR-125b-5p, hsa-miR-126-3p,
hsa-miR-1260b, hsa-miR-128-3p, hsa-miR-129-1-3p, hsa-miR-1296-5p, hsa-miR-1301-3p, hsa-miR-1303, hsa-miR-130b-3p, hsa-miR-130b-5p, hsa-miR-132-3p, hsa-miR-133a-3p, hsa-miR-133b, hsa-miR-138-5p, hsa-miR-139-5p, hsa-miR-140-5p, hsa-miR-141-3p, hsa-miR-143-3p, hsa-miR-144-3p, hsa-miR-145-5p, hsa-miR-148a-3p, hsa-miR-148b-3p, hsa-miR-149-3p, hsa-miR-149-5p, hsa-miR-150-5p, hsa-miR-152-3p, hsa-miR-153-3p,
hsa-miR-155-5p, hsa-miR-15a-5p, hsa-miR-15b-5p, hsa-miR-16-5p, hsa-miR-17-5p, hsa-miR-181a-5p, hsa-miR-181b-5p, hsa-miR-181c-5p, hsa-miR-181d-5p, hsa-miR-182-3p, hsa-miR-182-5p, hsa-miR-183-5p, hsa-miR-184, hsa-miR-185-5p, hsa-miR-186-5p, hsa-miR-18a-3p, hsa-miR-18a-5p, hsa-miR-192-5p, hsa-miR-193b-3p, hsa-miR-194-5p, hsa-miR-195-5p, hsa-miR-196a-5p, hsa-miR-197-3p, hsa-miR-199a-3p, hsa-miR-19b-1-5p,
hsa-miR-19b-3p, hsa-miR-200a-3p, hsa-miR-200b-3p, hsa-miR-200c-3p, hsa-miR-204-5p, hsa-miR-20a-5p, hsa-miR-21-5p, hsa-miR-210-3p, hsa-miR-215-5p, hsa-miR-217-5p, hsa-miR-218-5p, hsa-miR-22-3p, hsa-miR-221-3p, hsa-miR-222-3p, hsa-miR-223-3p, hsa-miR-23a-3p, hsa-miR-23b-3p, hsa-miR-23b-5p, hsa-miR-24-3p, hsa-miR-25-3p, hsa-miR-26a-5p, hsa-miR-26b-5p, hsa-miR-27a-3p, hsa-miR-27b-3p, hsa-miR-28-5p,
hsa-miR-296-3p, hsa-miR-29a-3p, hsa-miR-29b-3p, hsa-miR-29c-3p, hsa-miR-302a-3p, hsa-miR-302b-3p, hsa-miR-302c-3p, hsa-miR-302d-3p, hsa-miR-30a-5p, hsa-miR-30b-5p, hsa-miR-30c-2-3p, hsa-miR-30c-5p, hsa-miR-30e-5p, hsa-miR-31-5p, hsa-miR-32-5p, hsa-miR-3200-3p, hsa-miR-320a-3p, hsa-miR-320b, hsa-miR-324-3p, hsa-miR-324-5p, hsa-miR-328-3p, hsa-miR-330-3p, hsa-miR-331-3p, hsa-miR-335-5p, hsa-miR-33a-5p,
hsa-miR-340-5p, hsa-miR-345-5p, hsa-miR-346, hsa-miR-34a-5p, hsa-miR-361-5p, hsa-miR-362-3p, hsa-miR-374b-5p, hsa-miR-375-3p, hsa-miR-376a-3p, hsa-miR-376c-3p, hsa-miR-377-3p, hsa-miR-378a-3p, hsa-miR-378a-5p, hsa-miR-383-5p, hsa-miR-421, hsa-miR-423-3p, hsa-miR-423-5p, hsa-miR-424-5p, hsa-miR-429, hsa-miR-4326, hsa-miR-433-3p, hsa-miR-451a, hsa-miR-455-3p, hsa-miR-483-5p, hsa-miR-484,
hsa-miR-489-3p, hsa-miR-497-5p, hsa-miR-499a-5p, hsa-miR-503-5p, hsa-miR-505-3p, hsa-miR-505-5p, hsa-miR-548b-3p, hsa-miR-590-3p, hsa-miR-613, hsa-miR-615-3p, hsa-miR-615-5p, hsa-miR-622, hsa-miR-652-3p, hsa-miR-663a, hsa-miR-7-5p, hsa-miR-708-5p, hsa-miR-744-5p, hsa-miR-760, hsa-miR-766-3p, hsa-miR-769-3p, hsa-miR-769-5p, hsa-miR-877-3p, hsa-miR-877-5p, hsa-miR-9-5p, hsa-miR-92a-3p,
hsa-miR-92b-3p, hsa-miR-93-3p, hsa-miR-93-5p, hsa-miR-96-5p, hsa-miR-98-5p, hsa-miR-99a-5p, hsa-miR-99b-5p
